Phenotype: B Acute Lymphoblastic Leukemia
Species: Homo sapiens
Database: Human Phenotype Ontology gene annotations
Description: A type of ALL characterized by elevated levels of B-cell lymphoblasts in the bone marrow and the blood.
Identifier: HP:0004812
Synonyms: B Acute Lymphoblastic Leukaemia; Pre-B-cell acute lymphoblastic leukaemia; Pre-B-cell acute lymphoblastic leukemia
Parent terms: is a Acute lymphoblastic leukemia

Genes with this phenotype in their diseases (3):
- BRCA2 (BRCA2 DNA repair associated): high grade glioma (OMIM:613029, 2/30)
- ETV6 (ETS variant transcription factor 6): thrombocytopenia 5 (OMIM:616216, 3/10)
- TCF3 (transcription factor 3): agammaglobulinemia 8b, autosomal recessive (OMIM:619824, 1/2)
